HP_ABNORMAL_CEREBRAL_ARTERY_MORPHOLOGY
Homo sapiens, MSigDB 2026.2.Hs, Human Phenotype Ontology

Abnormal cerebral artery morphology. Any structural anomaly of a cerebral artery. The cerebral arteries comprise three main pairs of arteries and their branches, which supply the cerebrum of the brain. These are the anterior cerebral artery, the middle cerebral artery, and the posterior cerebral artery. [https://orcid.org/0000-0002-0736-9199]

Exact source: HP:0009145

Members (93):
RNU7-1, BICC1, JAM2, ANGPTL6, IFIH1, SPTBN1, CYP11B1, TREX1, TGFB2, THSD4, COL4A1, FARSB, GGCX, SMARCAL1, PDGFRB, APP, COL3A1, SAMHD1, DNAJB11, TGFB3, RNASEH2A, NFIA, SMAD3, IFT140, PCSK9,
CYP11B2, MYLK, LOX, BRCC3, EFEMP2, ALG5, PDE11A, PLOD3, TGFBR1, ENG, RNASEH2C, BGN, LDLRAP1, COL5A2, PRKCSH, ABCG8, RNU4-2, TONSL, COL5A1, LSM11, NOS3, APOB, MAT2A, HTRA1, RNASEH2B,
SMAD4, SMAD2, LRP5, TGFBR2, TGFBR3, ALDH18A1, FBN1, MYORG, GAA, SLC20A2, NEK8, PDGFB, ADAR, ALG8, LDLR, COL1A1, PRKG1, PKD2, ACTA2, IPO8, PKD1, ELN, APOA1, NDE1, PCNT,
THSD1, ANO1, HES7, HEY2, MFAP5, MYH11, RNF213, FOXE3, XPR1, SEC63, GUCY1A1, STAT1, NF1, ALG9, ABCG5, PRKAR1A, GANAB, NAA60
